lysosomal lumen acidification
Xenopus tropicalis, Gene Ontology annotations

Any process that reduces the pH of the lysosomal lumen, corresponding to an increase in hydrogen ion concentration.

Identifier: GO:0007042
Synonyms: lysosome pH reduction
Parent terms: is a vacuolar acidification
Aspect: biological process
Evidence codes: IBA biological aspect of ancestor

Genes annotated directly (1):
- atp6v1h (ATPase, H+ transporting, lysosomal 50/57kDa, V1 subunit H): involved in, IBA
